GO term: microtubule nucleation by interphase microtubule organizing center
Species: Mus musculus
Database: Gene Ontology annotations
Description: The 'de novo' formation of a microtubule by the interphase microtubule organizing center during interphase, the stage of cell cycle between successive rounds of chromosome segregation.
Identifier: GO:0051415
Synonyms: IMTOC-mediated microtubule nucleation during interphase; interphase microtubule nucleation by interphase microtubule organising centre; interphase microtubule nucleation by interphase microtubule organizing center; interphase microtubule organizing center-mediated microtubule nucleation during interphase; microtubule nucleation during interphase by IMTOC; microtubule nucleation during interphase by interphase microtubule organizing center
Parent terms: is a microtubule nucleation by microtubule organizing center
Aspect: biological process
Evidence codes: IBA biological aspect of ancestor

Genes annotated directly (1):
- Mzt1 (mitotic spindle organizing protein 1): involved in, IBA
